Delayed proximal femoral epiphyseal ossification
Homo sapiens, Human Phenotype Ontology gene annotations

Developmental delay of ossification of the proximal epiphysis of the femur.

Identifier: HP:0008828
Synonyms: Delayed ossification of the proximal femoral epiphysis; Delayed ossification proximal femoral epiphyses
Parent terms: is a Delayed epiphyseal ossification; is a Abnormal ossification involving the femoral head and neck; is a Abnormality of the epiphysis of the femoral head

Genes with this phenotype in their diseases (18):
- PROP1 (PROP paired-like homeobox 1): Hypothyroidism due to deficient transcription factors involved in pituitary development or function (ORPHA:226307, frequent)
- MIR140 (microRNA 140): spondyloepiphyseal dysplasia, nishimura type (OMIM:618618, 1/1)
- SLC5A5 (solute carrier family 5 member 5): Familial thyroid dyshormonogenesis (ORPHA:95716, frequent)
- TSHR (thyroid stimulating hormone receptor): Hypothyroidism due to TSH receptor mutations (ORPHA:90673, occasional)
- POU1F1 (POU class 1 homeobox 1): Hypothyroidism due to deficient transcription factors involved in pituitary development or function (ORPHA:226307, frequent)
- COL2A1 (collagen type II alpha 1 chain): Achondrogenesis type 2 (ORPHA:93296, frequent)
- TPO (thyroid peroxidase): Familial thyroid dyshormonogenesis (ORPHA:95716, frequent)
- RNU4ATAC (RNA, U4atac small nuclear): Roifman syndrome (ORPHA:353298, frequent)
- TG (thyroglobulin): Familial thyroid dyshormonogenesis (ORPHA:95716, frequent)
- DUOXA2 (dual oxidase maturation factor 2): Familial thyroid dyshormonogenesis (ORPHA:95716, frequent)
- LHX4 (LIM homeobox 4): Hypothyroidism due to deficient transcription factors involved in pituitary development or function (ORPHA:226307, frequent)
- TSHB (thyroid stimulating hormone subunit beta): Isolated thyroid-stimulating hormone deficiency (ORPHA:90674, frequent)
- HESX1 (HESX homeobox 1): Hypothyroidism due to deficient transcription factors involved in pituitary development or function (ORPHA:226307, frequent)
- IYD (iodotyrosine deiodinase): Familial thyroid dyshormonogenesis (ORPHA:95716, frequent)
- DUOX2 (dual oxidase 2): Familial thyroid dyshormonogenesis (ORPHA:95716, frequent)
- MATN3 (matrilin 3): Multiple epiphyseal dysplasia type 5 (ORPHA:93311, very frequent)
- B3GALT6 (beta-1,3-galactosyltransferase 6): spondyloepimetaphyseal dysplasia with joint laxity, type 1, with or without fractures (OMIM:271640)
- LHX3 (LIM homeobox 3): Hypothyroidism due to deficient transcription factors involved in pituitary development or function (ORPHA:226307, frequent)
